ciliated epithelial cell
Danio rerio, FishEnrichr library Phenotype GeneRIF Predicted zscore

Set type: genes predicted for the term from their co-expression with genes already linked to it

Genes (67):
ahi1 akap12b aldh1a2 apela aspm casp2 ccnd1 cdc14aa cdk2 cdkl1 cep72 cetn4 cfap298 cfap53 cftr ctcf daw1 ddx39ab dhrs9 dkc1 dmrt1 dnaaf4 drc4 dvl2 dzip1l
egf ehd1b elavl2 esco2 eve1 fbl foxa3 foxj1a fzd7b gsdf her7 ift56 ift88 irag2 kif17 map9 mmp9 mttp mych ncln nusap1 odad3 pgr piwil1 pou5f3
prdm5 prok2 racgap1 rbmx rnf213a ruvbl2 slc2a10 snai1a stk36 stm sycp1 tmem67 ttk ttll3 vox vrtn wnt11
